# SF3B2

Organism: Homo sapiens
Source: Enrichr library BioPlex 2017
Set type: proteins that physically interact with the named protein or belong to its complex
Resource: http://bioplex.hms.harvard.edu/

Genes (12):
CCDC97, H1-4, PRR11, RBM17, RBM7, SNRPA1, SNRPE, SNRPG, SNRPN, U2AF2, ZCRB1, ZRSR2
